Organism: Sus scrofa
Source: Gene Ontology annotations
Aspect: cellular component
Evidence codes: IBA biological aspect of ancestor; IEA electronic annotation; ISS sequence or structural similarity

Genes annotated directly (1):
- GJA1 (gap junction protein alpha 1): part of, IEA; IBA; ISS

Genes annotated directly: part of, IEA; IBA (19):
GJA10, GJA3, GJA4, GJA5, GJA8, GJA9, GJB1, GJB2, GJB3, GJB4, GJB5, GJB6, GJB7, GJC1, GJC2, GJC3, GJD2, GJD4, GJE1

GO term: connexin complex
An assembly of six molecules of connexin, made in the Golgi apparatus and subsequently transported to the plasma membrane, where docking of two connexons on apposed plasma membranes across the extracellular space forms a gap junction.
Identifier: GO:0005922
Synonyms: connexon
Parent terms: is a plasma membrane protein complex; part of gap junction
